# TENOFOVIR CLEARANCE IN HIV INFECTION

Organism: Homo sapiens
Source: Enrichr library GWAS Catalog 2025
Set type: genes mapped to variants associated with a trait
Resource: https://www.ebi.ac.uk/gwas

Genes (13):
ZNF516, SLC17A1, SEPTIN4, TTLL7, HAPSTR1, KLF4, SLC17A3, GRIN2A, CUEDC1, ELP1, ADGRL2, KCNK16, SMIM21
